Organism: Mus musculus
Source: Mouse Genome Informatics, Mammalian Phenotype annotations of single-gene genotypes

Genes whose perturbation gives this phenotype (40):
- Ctnnb1 (catenin beta 1): Ctnnb1<tm1(Nfkbia)Rsu>/Ctnnb1<+> PMID:11585809
- Pygo2 (pygopus 2): Pygo2<tm1.2Xdai>/Pygo2<tm1.2Xdai> PMID:17458864
- Tal1 (T cell acute lymphocytic leukemia 1): Tal1<Hpt>/Tal1<+>; Tal1<Hpt>/Tal1<Hpt>; Tal1<Hpt>/Tal1<+> PMID:1836514
- Ift27 (intraflagellar transport 27): Ift27<tm1a(EUCOMM)Hmgu>/Ift27<tm1a(EUCOMM)Hmgu> PMID:26023097
- Tmem79 (transmembrane protein 79): Tmem79<ma>/Tmem79<ma> PMID:24084074
- Fgfr2 (fibroblast growth factor receptor 2): Fgfr2<tm3Dsn>/Fgfr2<tm3Dsn> PMID:14530295
- Igf1 (insulin-like growth factor 1): Igf1<tm1Arge>/Igf1<tm1Arge> PMID:12591604
- Ass1 (argininosuccinate synthetase 1): Ass1<fold>/Ass1<fold>
- Trp63 (transformation related protein 63): Trp63<tm2Brd>/Trp63<tm2Brd> PMID:10227293
- Ctsl (cathepsin L): Ctsl<tm1Cptr>/Ctsl<tm1Cptr> PMID:11023992; Ctsl<nkt>/Ctsl<nkt> PMID:12163394
- En1 (engrailed 1): En1<tm1Alj>/En1<tm1Alj> PMID:8684466; En1<tm5(en)Alj>/En1<tm5(en)Alj> PMID:8684466
- Mir205 (microRNA 205): Mir205<tm1.2Yir>/Mir205<tm1.2Yir> PMID:23974039
- Scd1 (stearoyl-Coenzyme A desaturase 1): Scd1<ab>/Scd1<ab> PMID:17738154
- Cyp26b1 (cytochrome P450, family 26, subfamily b, polypeptide 1): Cyp26b1<tm1Hmd>/Cyp26b1<tm1Hmd> PMID:22366455
- olt (oligotriche): olt/olt PMID:19002527
- Ppard (peroxisome proliferator activator receptor delta): Ppard<tm1Wwah>/Ppard<tm1Wwah> PMID:15713628
- Gsdma3 (gasdermin A3): Gsdma3<Rco2>/Gsdma3<+> PMID:15475261
- Gab1 (growth factor receptor bound protein 2-associated protein 1): Gab1<tm1Thir>/Gab1<tm1Thir> PMID:10779359; Gab1<tm1Wbm>/Gab1<tm1Wbm> PMID:10995442
- Eda (ectodysplasin-A): Eda<Ta>/Eda<Ta> PMID:13103353; Eda<Ta>/Y PMID:13103353; Eda<Ta>/Eda<Ta> PMID:7544943; 1 more
- Tgfa (transforming growth factor alpha): Tgfa<wa1>/Tgfa<wa1>
- Nog (noggin): Nog<tm1Amc>/Nog<tm1Amc> PMID:10559902; Nog<tm1Amc>/Nog<tm1Amc> PMID:16598734
- Traf6 (TNF receptor-associated factor 6): Traf6<tm1Jino>/Traf6<tm1Jino> PMID:12060722
- Lef1 (lymphoid enhancer binding factor 1): Lef1<tm1Rug>/Lef1<tm1Rug> PMID:7958926
- Acer1 (alkaline ceramidase 1): Acer1<tm1a(EUCOMM)Wtsi>/Acer1<tm1a(EUCOMM)Wtsi> PMID:27126290
- Sgk3 (serum/glucocorticoid regulated kinase 3): Sgk3<fz-ica>/Sgk3<fz-ica> PMID:16026577; Sgk3<tm1Dpea>/Sgk3<tm1Dpea> PMID:15240817; Sgk3<ypc>/Sgk3<ypc> PMID:15871460
- Egfr (epidermal growth factor receptor): Egfr<tm1Mag>/Egfr<tm1Mag> PMID:7618084; Egfr<tm1Rdk>/Egfr<tm1Rdk> PMID:7630400
- Adam17 (a disintegrin and metallopeptidase domain 17): Adam17<woe>/Adam17<woe> PMID:20194968
- Lncpint (long non-protein coding RNA, Trp53 induced transcript): Lncpint<tm1Vlcg>/Lncpint<tm1Vlcg> PMID:25909911
- ba (bare): ba/ba
- Ksr1 (kinase suppressor of ras 1): Ksr1<tm1Kole>/Ksr1<tm1Kole> PMID:12874031
- Shh (sonic hedgehog signaling molecule): Shh<tm1Amc>/Shh<tm1Amc> PMID:9768360
- Edaradd (EDAR associated via death domain): Edaradd<cr>/Edaradd<cr> PMID:133823
- Trps1 (transcriptional repressor GATA binding 1): Trps1<tm1Ymur>/Trps1<tm1Ymur> PMID:25514040
- Lama5 (laminin, alpha 5): Lama5<tm1.1Mggte>/Lama5<tm1.1Mggte> PMID:28735299
- Foxn1 (forkhead box N1): Foxn1<tm1Tbo>/Foxn1<tm1Tbo> PMID:10767081
- hl (hair loss): hl/hl PMID:13675267
- Lrp4 (low density lipoprotein receptor-related protein 4): Lrp4<mitt>/Lrp4<mitt> PMID:17119023; Lrp4<mte>/Lrp4<mte> PMID:17119023
- Fgf20 (fibroblast growth factor 20): Fgf20<tm1.1Dor>/Fgf20<tm1.1Dor> PMID:23431057
- Chuk (conserved helix-loop-helix ubiquitous kinase): Chuk<tm1Aki>/Chuk<tm1Aki> PMID:10195895
- Edar (ectodysplasin-A receptor): Edar<dl>/Edar<dl> PMID:17148670

Further genes annotated to more specific terms (14):
- Akt1 (Akt serine/threonine kinase 1)
- Ryr1 (ryanodine receptor 1, skeletal muscle)
- Mpzl3 (myelin protein zero-like 3)
- Prss8 (serine protease 8 (prostasin))
- Gorab (golgin, RAB6-interacting)
- Raf1 (Raf1 proto-oncogene, serine/threonine kinase)
- St14 (suppression of tumorigenicity 14 (colon carcinoma))
- Zdhhc21 (zinc finger, DHHC domain containing 21)
- Sav1 (salvador family WW domain containing 1)
- Nedd4 (neural precursor cell expressed, developmentally down-regulated 4)
- Runx2 (runt related transcription factor 2)
- Lhx2 (LIM homeobox protein 2)
- Pkp3 (plakophilin 3)
- Itpa (inosine triphosphatase (nucleoside triphosphate pyrophosphatase))

Phenotype: abnormal hair follicle development
any anomaly in the development of the tube-like opening in the epidermis where the hair shaft develops and into which the sebaceous glands open
Identifier: MP:0003704
Parent terms: is a abnormal hair follicle morphology; is a abnormal skin adnexa development
Child terms with annotated genes: underdeveloped hair follicles (20); abnormal hair follicle peg morphology (1)
